Transcription factor: ZNF121 (zinc finger protein 121)
Species: Homo sapiens
Database: DoRothEA, low-confidence levels D and E
Confidence scale: A (highest, curated) to E (lowest, predicted from motifs or co-expression)

Confidence E, positive mode of regulation (837):
RPL35A, PUM3, ZCCHC8, ZNF562, RDX, SH3BP2, TRGC1, GJB1, PTPRA, APOL2, PKDREJ, KREMEN1, IL18R1, AP1S1, ENPP6, DKC1, CHST12, PRTN3, CRYGS, ZNF432, ADPGK, RNF4, GNA12, SLC30A3, IL11RA,
CFAP65, SLC17A1, RAI2, RBM4, LTA4H, ACOX3, DEPDC5, IL36R, ECSIT, PHKG2, MTA2, ZNF263, ABCC11, AMMECR1L, ZNF317, VMA21, SPG7, SLC25A31, KLHDC4, ZNF114, STAP1, BEST1, CEP83, DEAF1, TBC1D22B,
SLF2, ZFAND2A, TMEM165, CDC7, UBL4B, LTO1, CSNK1G1, TRAF4, MDN1, OSMR, GRPEL2, WFS1, UCK2, ZNF57, JAK3, SNRPA1, EID2B, CRYZL1, ADAMTS9, TLCD3A, TXLNA, SOCS4, NPHS1, DDX39B, TRERF1,
CASP4, ZNF800, CEP350, SMN1, SRGAP1, ZKSCAN5, DAZAP1, ZFYVE27, TTC19, NUPR2, EZH2, SDHB, KCNH8, TCF7L1, PTCD2, ZNF655, CFAP74, AP2M1, CYP11A1, PISD, RFPL3S, USP29, PRP4K, DNAH17, CPLANE1,
ANAPC1, DRC2, SIL1, PDCD5, TRABD, SLC39A1, USPL1, POLR1H, POMT1, MOB3A, ILK, PDE7A, TPRG1L, DDX39A, CAPZA1, BUD23, THUMPD2, ZNF440, C5orf22, HNRNPA3, LIMK2, PSME2, PSMB2, SRSF12, PRR5,
SYNC, CCAR1, ACTR3B, THRSP, XPO5, TOP3A, ZNF217, ZNF614, HNRNPD, PNPT1, SEC16A, LRIT2, ADPRM, RPL22L1, CENPS-CORT, S1PR2, CDK11A, MDM4, GPAT2, MRRF, FAM9C, H4C6, PPP2R1A, EIF3G, SHISA5,
STRAP, UNC45A, ZNF195, CNOT12, GRAMD1A, EFHC2, CAPN15, P3H1, ZNF146, PPP4R2, BMAL2, TRA2B, PARL, CEBPG, EMG1, USP3, PECAM1, TROAP, ACOT9, GCSAM, LZTFL1, TCEAL9, BID, ACVR1B, PRPF8,
FAM161B, C1QTNF1, ZFR2, UBN1, NAGA, FIGNL2, SLC25A19, VASP, OR5C1, RBMX2, CHRNA3, HMBOX1, GLMN, PSMC6, MAK16, C16orf96, EIF2B4, KIRREL1, UBAP1, EAF1, FDFT1, IL1R1, PRICKLE3, CYP27C1, ALS2,
CHMP4A, G3BP1, MRPL11, RSPH10B, HPN, QSOX2, SLC25A52, CCNT1, NSUN2, C3orf52, PRKX, TBC1D25, POLR2H, DDX47, CCDC171, NAA25, TEX46, NCOR1, PLEKHF1, DDX5, C1orf52, PRPF39, SLC25A28, ZNF274, TMEM254,
NUFIP2, MYL11, CDK2, LRRC8B, PDE12, NOP16, CRYGB, VPS53, RABL6, SNAPIN, ABCE1, GTPBP4, ZNF721, ARFIP2, PKD1L3, DDTL, YOD1, YTHDF1, GMPR, SSH1, ADAT2, TRAF3IP3, BTD, TACC1, EIF4G3,
BAX, NXN, IL18BP, PSPH, RBM15, FBLN2, TSACC, CHST9, CAPN3, AGO2, DNAJC12, FOXK1, RAI1, IPO4, LMAN2L, ZNG1F, NOC3L, NOL9, CREB3L4, ZBTB43, IRF9, DENND2B, MPP4, DNAJC25, RSPH6A,
SLC25A22, NOS1, PDK2, KANK1, SLFN11, FOXH1, NEMF, CCDC93, CARNS1, ZNF692, VMP1, TOP2A, IRGQ, PURB, AIFM2, PPFIA3, TOR1AIP2, PDIA5, CENPT, CNKSR1, DNASE2, BAZ1A, IQGAP2, SS18L2, HSPB1,
ZNF570, ZBTB5, VAT1, TDG, IL19, RELT, CFAP73, EIF2B5, HERC2, GCH1, BEND7, CHD1, CDC37, TARDBP, SPAG1, POGLUT1, GPR33, CDC42SE1, CBFB, ASB16, ZNG1E, CDK16, NOTCH3, MRPL42, SACK1H,
NABP1, TMEM92, ADK, SYTL5, ACOX1, RRM1, ATR, ARAP2, COMT, CCL25, HDIP1, CHD7, AMD1, CELF1, EPN3, SPDYA, EPHA10, ZNF207, RRP1, PLEKHJ1, BORCS8-MEF2B, ARHGEF18, ZNF814, BICRA, CDK19,
CC2D1A, PPIL4, EXOSC10, SMC1B, OASL, ZNF841, ZNF595, CYB5D2, HELB, ZNF600, RCC2, RAB11FIP1, SLC11A2, ADAM17, TNFRSF12A, UBE2G2, NTAN1, RPL27A, EIF3B, RNF6, UHMK1, ZNF286A, CPN1, CARD14, OTOA,
CAVIN3, CNN1, FAIM, EDRF1, NUP85, ZNF606, CAPNS1, TRPV4, CSTF3, PINK1, RBAK, BRAT1, FUT8, RPL36A, RSRC2, PTPN2, ERAP2, SOCS2, MED26, PRX, IFT122, C9orf40, ABL2, WDR43, ZNF267,
ZNF844, SLC25A16, MTERF4, PCF11, WDR76, NPLOC4, MAMSTR, FRMD8, PSMA2, PRDM15, RPS6KB1, SPATA21, CLSTN3, CYTH1, PSMG1, LIX1, AKR1D1, DOT1L, PATE4, ALG2, MRPL20, CCNL1, MAT2A, SMC5, RETN,
IQCB1, TAF1D, RBM17, UBR2, DDX56, DLGAP1, POLR1C, UTP6, FCGBP, ASXL2, IGFLR1, CYP27B1, IPCEF1, NOP2, ZNF621, RNF114, ABCC2, INTS10, SRSF1, ZC3H11A, ZNF700, AGMAT, RUBCNL, U2AF1, NOP58,
CASP8, ATG4A, SH3BP5L, INSL5, CEP97, IFIT3, LSM8, IMMT, GOLT1B, KLHL2, DOCK8, PLEKHG1, NKRF, GTF3C2, SP110, LRRC36, KANSL2, RNPS1, ZNF394, DYNLT5, IL20RB, ERVK3-1, MVD, GLB1, GNL3,
MARK3, ASMT, QTRT2, KRI1, PSMB10, RBM39, ANXA11, BATF3, ZMAT5, SERPINB11, KHDC4, STK38, SRSF2, MCM8, ZNF569, FKBP11, TEX10, CCNC, UBA6, PFN3, OTOGL, GRAMD2B, HAUS6, BNIPL, CALCOCO2,
ASCC1, BSPH1, R3HDM4, BATF2, GPATCH4, RTN2, GPX4, TMEM43, MYO9B, SLC1A4, ODR4, TYW1, ZNF431, MN1, SRSF6, DCAF4L1, BRPF3, KANK2, SFPQ, LMNB1, FSCN1, LPAR1, ALG13, OSCAR, TAP2,
RAB3D, CDKAL1, DDX51, FSHB, WDR36, MYLK3, PPARA, NOP56, SLC30A7, EXOSC2, ELL, DHX15, BIN3, TMEM41B, ERI1, TTC7A, TSPYL6, AKAP14, HSD17B13, ZNF843, UBR7, EIF4A1, TMEM40, CXCR5, ARHGEF7,
SLC6A4, CWC25, RUBCN, ZFYVE16, ZNF276, PNN, SYNE2, MICAL2, PPP2R2A, CPEB1, GSDMA, NAT9, PDCD11, HOMEZ, RPS29, UGCG, XPNPEP1, FAM50B, ANKLE2, DENND2C, PITPNB, MTAP, SS18L1, UBA5, RPL32,
HNRNPH1, SCARA5, AK2, SHMT1, TASOR2, RLIM, VCPKMT, FANCA, AP2B1, PPM1N, OTUD4, ITGB7, MXRA7, SPEN, EYA3, DDX46, PLEKHH1, AHCY, NCKAP1L, SELENOI, ANKRD44, PGM3, SPATA13, PANK3, NLE1,
AARSD1, NAA15, SLC22A11, INO80D, INTS8, BCCIP, PRR23B, CCL26, TNFAIP1, EMC1, RAD52, TAF4B, PTPN3, CCL21, CEP68, PAXBP1, ZC3H18, ZNF749, ZNF8, TMEM91, B4GALNT2, LCT, TRAF6, MED15, E2F4,
TTLL4, APC, LARP4, ABCG1, ATAT1, POGK, FAM133B, MYO19, FTO, NPIPB11, IFNL1, DNAJC2, ZBTB33, CEACAM19, XBP1, RNF149, AP1G1, CDK8, ZNF761, TMEM138, ZBED4, RUNX1, EDN3, ZC3H8, MYOM1,
HDAC9, STK17A, ATP6V1C2, SLC9B2, FNTB, OAS1, ZBTB32, DAGLB, NOM1, ZNF141, RC3H1, DGKH, ERCC6, MFAP2, MXD1, MYADML2, TCERG1, LTV1, GAMT, HSPA14, ABCC1, LMNB2, UFM1, ADAP1, AMACR,
FLVCR1, RYR1, SNX5, WDR59, GRAMD2A, HS3ST3B1, ALDH9A1, FUT7, RINT1, ZNF598, MTPAP, ZNF525, TYW5, PRODH, TMEM39A, CAVIN1, ZUP1, TRIM27, ZDHHC9, MKLN1, LIN7C, AGO3, SEH1L, ILF3, SUSD6,
SYT5, TENT4A, DDX55, TNIP1, MAPRE1, TRIML2, FOXRED2, SRSF9, LETM1, PRRC2C, WDR75, ARHGAP17, CCT6A, EML5, FBLN5, DBF4, SLC50A1, NR2C1, NOL10, CCDC68, RBM26, CCKAR, ZNF791, MAP1LC3B, NOL6,
RMI2, BRCA1, CTF1, TRMU, TBC1D24, EXD1, FLT3LG, ZC3H15, CEP89, ZNF26, SNRNP35, PUS1, NUP58, PDSS1, MUSK, SLC25A37, TYW1B, PTCD3, ZNF587, RRM2, ELK4, RBM28, SNX22, PEBP1, BRIX1,
SRPK1, P2RY11, NOL8, CDAN1, CLN8, CSRP1, CHFR, FBXO43, CEMIP2, CA13, IPO5, MOSMO, STOX1, SLC20A1, KCNJ14, TRNT1, UTP15, PAPOLG, EFNA1, ADORA3, CPSF4, EML3, SRSF10, UPP1, PIANP,
MAP4, POGLUT3, TTLL3, MLKL, ZAN, GGCT, RABGGTB, INO80, CTCFL, MAPK1IP1L, RAB39A, ARFGEF1, COQ7, GPHRA, MCM3AP, C4B_2, CBX5, ZBTB35, GPR152, GAN, PPRC1, TAAR2, USP7, TNFRSF10B, COXFA4L3,
TRPM6, GDF3, TGM2, CNOT9, NFE2L3, MDM2, NAIP, MPP2, SIX4, CENPS, MS4A10, ZNF529, MUC20, ZNF688, C8orf76, POLR3D, RPL17, RANGAP1, ATAD3B, AGAP6, CASC3, SPCS3, PPP2R1B, C1orf115, RXRA,
CLEC2A, CHORDC1, SENP5, IFRD2, MRPL32, IPMK, ETNK1, SHKBP1, PPAN, NR1I3, NUP50, OTULIN
